# B cell development/activation (M58)

Organism: Homo sapiens
Source: Blood transcription modules (Li and others, 2014)

Genes (11):
- BCL2 (BCL2 apoptosis regulator)
- BLNK (B cell linker)
- BTK (Bruton tyrosine kinase)
- DUSP6 (dual specificity phosphatase 6)
- GAB2 (GRB2 associated binding protein 2)
- JAM3 (junctional adhesion molecule 3)
- LYN (LYN proto-oncogene, Src family tyrosine kinase)
- NEDD4 (NEDD4 E3 ubiquitin protein ligase)
- PIK3CD (phosphatidylinositol-4,5-bisphosphate 3-kinase catalytic subunit delta)
- SPIB (Spi-B transcription factor)
- TCF4 (transcription factor 4)
